Organism: Rattus norvegicus
Source: Gene Ontology annotations
Aspect: cellular component
Evidence codes: ISO sequence orthology

Genes annotated directly (1):
- Vegfa (vascular endothelial growth factor A): part of, ISO

GO term: VEGF-A complex
A homodimeric, extracellular protein complex containing two VEGF-A monomers. Binds to and activates a receptor tyrosine kinase.
Identifier: GO:1990150
Synonyms: vascular endothelial growth factor A complex
Parent terms: is a growth factor complex
